regulation of translational elongation
Gallus gallus, Gene Ontology annotations

Any process that modulates the frequency, rate, extent or accuracy of translational elongation.

Identifier: GO:0006448
Parent terms: is a regulation of translation
Regulates: regulates translational elongation
Child terms with annotated genes: negative regulation of translational elongation (2); positive regulation of translational elongation (2); regulation of cytoplasmic translational elongation (1); regulation of translational frameshifting (1)
Aspect: biological process
Evidence codes: IEA electronic annotation

Genes annotated directly (2):
- ALKBH1 (alkB homolog 1, histone H2A dioxygenase): involved in, IEA
- METTL18 (methyltransferase like 18): involved in, IEA

Further genes annotated to more specific terms (4):
RACK1, USP16, SRP9, SMYD5
